# cytochrome-b5 reductase activity, acting on NAD(P)H

Organism: Danio rerio
Source: Gene Ontology annotations
Aspect: molecular function
Evidence codes: IBA biological aspect of ancestor

Catalysis of the reaction: 2 Fe(III)-[cytochrome b5] + NAD(P)H = 2 Fe(II)-[cytochrome b5] + NAD(P)+ + H+.

Genes annotated directly (2):
- cyb5r2 (cytochrome b5 reductase 2): enables, IBA
- cyb5r4 (cytochrome b5 reductase 4): enables, IBA

Identifier: GO:0004128
Parent terms: is a oxidoreductase activity, acting on NAD(P)H, heme protein as acceptor
Child terms with annotated genes: cytochrome-b5 reductase activity, acting on NADH (2)
